Neuromuscular Superpanel (part 1 of 5)
Homo sapiens, PanelApp Australia gene panels (green: diagnostic grade; amber: borderline; red: low evidence)

Parent terms: is a Neurology and neurodevelopmental disorders

Genes on the panel (934):
- KCNJ2: green, (monoallelic; Hypokalemic Periodic Paralysis, Type 2; Periodic paralysis) PMID:11371347 PMID:12796536
- SLC9A6: amber, (x-linked; Mental retardation, X-linked syndromic, Christianson type, MIM# 300243)
- TRIM32: green, (biallelic; Muscular dystrophy, limb-girdle, type 2H, 254110)
- IARS2: green, (biallelic; Cataracts, growth hormone deficiency, sensory neuropathy, sensorineural hearing loss, and skeletal dysplasia, MIM#	616007) PMID:28328135 PMID:30419932
- GFER: green, (biallelic; Myopathy, mitochondrial progressive, with congenital cataract and developmental delay (MIM#613076)) PMID:28155230 PMID:19409522
- MATR3: green, (monoallelic; distal myopathy with vocal cord weakness MONDO:0018951) PMID:19344878 PMID:34659085; (monoallelic) PMID:19344878 PMID:24686783
- SLC33A1: red, (monoallelic; Spastic paraplegia 42, autosomal dominant, MIM#	612539) PMID:19061983 PMID:20461110
- ENO3: green, (biallelic; Glycogen storage disease XIII 612932) PMID:11506403 PMID:31741825
- ZFR (zinc finger RNA binding protein): red, (biallelic; Complicated hereditary spastic paraplegia) PMID:24482476
- POLG2: green, (monoallelic; Progressive external ophthalmoplegia with mitochondrial DNA deletions, autosomal dominant 4, MIM# 610131) PMID:16685652 PMID:21555342 | red, (monoallelic; Progressive external ophthalmoplegia with mitochondrial DNA deletions, autosomal dominant 4 MIM#610131) PMID:21555342 PMID:27775730
- WNK1: green, (biallelic; HSAN/SFN; Neuropathy, hereditary sensory and autonomic, type II, MIM# 201300) PMID:15060842 PMID:15911806
- DDHD2 (DDHD domain containing 2): green, (biallelic; Spastic paraplegia 54, autosomal recessive, MIM#	615033; MONDO:0014018) PMID:23486545 PMID:24482476
- UNC45B: green, (biallelic); (biallelic; Myofibrillar myopathy 11 (MIM#619178)) PMID:33217308 PMID:31852522
- ATP6V1A: green, (biallelic; Cutis laxa, autosomal recessive, type IID MIM#617403) PMID:33320377
- COG8: red, (biallelic; Congenital disorder of glycosylation, type IIh	611182)
- FASTKD2: green, (biallelic; Combined oxidative phosphorylation deficiency 44 (MIM#618855)) PMID:31944455 PMID:18771761
- GAA: green, (biallelic; glycogen storage disease II, MONDO:0009290) PMID:39731073 PMID:34864681; (biallelic; Glycogen storage disease II	232300); (biallelic; Glycogen storage disease II (MIM#232300)) PMID:25103075 PMID:27365701
- NEB: green, (biallelic; Arthrogryposis multiplex congenita 6, MIM# 619334) PMID:10051637 PMID:22367672; (biallelic; Nemaline Myopathy 2 (MIM#256030; MONDO: 0009725)) PMID:25205138; (both monoallelic and biallelic; autosomal dominant nebulin-related myopathy, MONDO:1010152) PMID:21724397 PMID:17525139
- LPIN1: green, (biallelic; Myoglobinuria, acute recurrent, autosomal recessive        268200) PMID:22481384 PMID:28649549 | amber, (biallelic; Myoglobinuria, acute recurrent, autosomal recessive (MIM#268200)) PMID:28649549 PMID:18817903
- CTNNB1: green, (monoallelic; CTNNB1-related neurodevelopmental disorder and/or vitreoretinopathy, MONDO:0100571; Neurodevelopmental disorder, MONDO:0700092) PMID:40771987 PMID:40322871
- EPG5: green, (biallelic; Vici Syndrome (MONDO: 0009452; MIM#242840)) PMID:23222957
- MADD: green, (biallelic; hereditary sensory and autonomic neuropathy (HSAN) MONDO:0015364) PMID:32761064; (biallelic; DEEAH syndrome, MIM#	619004) PMID:33723354
- NGLY1: green, (biallelic; Congenital disorder of deglycosylation 1 (CDDG1) (MIM#615273); Developmental delay, choreoathetosis, alacrimia, seizures, microcephaly, transaminitis, neuropath) PMID:22581936 PMID:27388694
- LAMA2: green, (biallelic; LAMA2-related muscular dystrophy MONDO:0100228) PMID:41765988 PMID:37206914; (biallelic; Muscular dystrophy, congenital, merosin deficient or partially deficient, MIM# 607855; Muscular dystrophy, limb-girdle, autosomal recessive 23, MIM# 618138) PMID:30055037
- MFN2: green, (both monoallelic and biallelic; Charcot-Marie-Tooth disease, axonal, type 2A2A 609260; Charcot-Marie-Tooth disease, axonal, type 2A2B, MIM# 617087) PMID:15064763 PMID:15549395
- MT-TE (mitochondrially encoded tRNA glutamic acid): green, (mitochondrial; Mitochondrial disease (MONDO:0044970), MT-TE-related) PMID:8155739 PMID:21194154
- NALCN: green, (monoallelic; Congenital contractures of the limbs and face, hypotonia, and developmental delay, MIM# 616266) PMID:25683120
- MYBPC3: red, (biallelic; Cardiomyopathy with myopathy)
- CADM3: green, (monoallelic; Charcot-Marie-Tooth disease, axonal, type 2FF, MIM# 619519) PMID:33889941 PMID:38074074
- MAP3K20: green, (biallelic; Centronuclear myopathy 6 with fiber-type disproportion (MIM#617760; MONDO:0054695)) PMID:27816943
- CAMTA1: green, (monoallelic; cerebellar dysfunction with variable cognitive and behavioral abnormalities, MONDO:0013886) PMID:32157189 PMID:33131045
- CAPN1: green, (biallelic; Spastic paraplegia 76 autosomal recessive, 616907; MONDO:0014827) PMID:27153400
- MT-TL2: green, (mitochondrial; Mitochondrial disease (MONDO:0044970), MT-TL2-related) PMID:8923013 PMID:12398839
- PEX13: amber, (biallelic; Peroxisome biogenesis disorder 11A (Zellweger) (MIM#614883))
- BLOC1S1: green, (biallelic; Neurodevelopmental disorder, MONDO:0700092) PMID:41887224 PMID:33875846
- MYH1: amber, (biallelic; rhabdomyolysis, susceptibility to MONDO:0979250, MYH1-related) PMID:33755318 PMID:39687948
- PCK2: amber, (biallelic; Peripheral neuropathy (MONDO#0005244), PCK2-related) PMID:36845668
- MT-TP: green, (mitochondrial; Mitochondrial disease (MONDO:0044970), MT-TP-related) PMID:7689388 PMID:11196116
- PAX7: green, (biallelic; Congenital myopathy 19 (MIM#618578)) PMID:31092906
- DSE: green, (biallelic; Ehlers-Danlos syndrome, musculocontractural type 2, MIM#	615539) PMID:25703627 PMID:32130795
- CRPPA: green, (biallelic; Muscular dystrophy-dystroglycanopathy (congenital with brain and eye anomalies), type A, 7, MIM# 614643; Muscular dystrophy-dystroglycanopathy (limb-girdle), ty) PMID:22522421 PMID:23217329; (biallelic; Muscular dystrophy-dystroglycanopathy (limb-girdle), type C, 7, 616052) PMID:23390185 PMID:30060766
- CAVIN1: green, (biallelic; Lipodystrophy, congenital generalized, type 4 (MIM#613327)) PMID:19726876 PMID:12116229
- SOX8: red, (biallelic; Neurodevelopmental disorder (MONDO:0700092), SOX8-related)
- TGFB3: green, (monoallelic; Loeys-Dietz syndrome 5, MI# 615582) PMID:23824657
- SLC16A2: green, (x-linked; Allan-Herndon-Dudley syndrome, 300523, XL) PMID:15980113 PMID:31410843
- EDNRB (endothelin receptor type B): green, (both monoallelic and biallelic; Waardenburg syndrome, type 4A, MIM# 277580)
- MT-TW: green, (mitochondrial; Mitochondrial disease (MONDO:0044970), MT-TW-related) PMID:7695240 PMID:9266739
- LMOD3: green, (biallelic; Nemaline myopathy 10, MIM# 616165) PMID:29331079 PMID:25250574; (biallelic; Nemaline myopathy 10 (MIM# 616165; MONDO:0014513)) PMID:25250574 PMID:28815944
- ESAM: green, (biallelic; neurodevelopmental disorder with intracranial hemorrhage, seizures, and spasticity, MONDO:0957267) PMID:42265826 PMID:41525715
- POPDC3: green, (biallelic; Muscular dystrophy, limb-girdle, autosomal recessive 26, MIM#	618848) PMID:31610034
- PGK1: green, (x-linked; Phosphoglycerate kinase 1 deficiency 300653; MONDO:0010392) PMID:6933565 PMID:1547346
- DCX: red, (x-linked; Lissencephaly, X-linked, MIM# 300067) PMID:20301364
- TBCE: green, (biallelic; Encephalopathy, progressive, with amyotrophy and optic atrophy	617207)
- RAB7A: green, (monoallelic; Charcot-Marie-Tooth disease, type 2B, MIM# 600882; MONDO:0010949) PMID:12545426 PMID:17060578
- ATAD3A (ATPase family AAA domain containing 3A): green, (both monoallelic and biallelic; Harel-Yoon syndrome, MIM# 617183) PMID:28158749 PMID:27640307; (monoallelic; Harel-Yoon Syndrome (MIM#6173183)) PMID:27640307
- DST: green, (biallelic; Neuropathy, hereditary sensory and autonomic, type VI, MIM#	614653; MONDO:0013839) PMID:22522446 PMID:30371979; (biallelic; Congenital myopathy 29 with contractures, MIM# 621510; Lethal congenital contracture syndrome 12, MIM# 621511)
- AP4E1: green, (biallelic; Spastic paraplegia 51, autosomal recessive, 613744) PMID:20972249 PMID:21620353
- ATP1A1: green, (monoallelic; Charcot-Marie-Tooth disease, axonal, type 2DD,MIM# 618036; MONDO:0054833) PMID:29499166; (monoallelic; Hereditary spastic paraplegia) PMID:31705535
- GARS1: green, (monoallelic; HMSN, dHMN/dSMA; Spinal muscular atrophy, infantile, James type, MIM# 619042) PMID:17101916 PMID:22462675
- CYLD: amber, (monoallelic; Frontotemporal dementia and/or amytrophic lateral sclerosis 8, MIM# 619132) PMID:32666117 PMID:32666099
- AGRN: green, (biallelic; Myasthenic syndrome, congenital, 8, with pre- and postsynaptic defects, 615120) PMID:19631309 PMID:22205389
- NAMPT: red, (biallelic; hereditary motor and sensory neuropathy MONDO:0015358) PMID:41004591
- CLPP: red, (biallelic; Perrault syndrome 3 MIM#614129) PMID:22037954
- NEK1: green, (monoallelic; Amyotrophic lateral sclerosis, susceptibility to, 24 MIM#617892) PMID:31768050 PMID:26945885
- ISLR2: amber, (biallelic; hydrocephalus; arthrogryposis) PMID:30483960
- GRN: green, (monoallelic; frontotemporal dementia and/or amyotrophic lateral sclerosis MONDO:0030923) PMID:18184915 PMID:23596077
- ZFYVE27: red, (monoallelic; Spastic paraplegia 33, autosomal dominant, MIM#610244) PMID:29980238 PMID:18606302
- PPOX: green, (both monoallelic and biallelic; Porphyria variegata, MIM#	176200; Variegate porphyria, childhood-onset, MIM# 620483) PMID:9811936 PMID:11286631
- RAB1A: green, (monoallelic; neurodevelopmental disorder MONDO:0700092, RAB1A-related) PMID:37924809
- SPTLC1: green, (monoallelic; juvenile amyotrophic lateral sclerosis MONDO:0017593) PMID:34059824 PMID:35900868; (monoallelic; Juvenile amyotrophic lateral sclerosis-27, MIM#620285; HSAN/SFN) PMID:11242114 PMID:11242106
- RYR1: green, (both monoallelic and biallelic; Congenital myopathy 1A, autosomal dominant, with susceptibility to malignant hyperthermia, MIM# 117000; Congenital myopathy 1B, autosomal recessive, MIM# 255320) PMID:38520674; (both monoallelic and biallelic; Central core disease (MIM#117000); Minicore myopathy with external ophthalmoplegia (MIM#255320)) PMID:23553484; (monoallelic; Malignant hyperthermia); (both monoallelic and biallelic; calf predominant distal myopathy; distal myopathy MONDO:0018949) PMID:30842289 PMID:33458580; 1 more
- YARS1: green, (monoallelic; Charcot-Marie-Tooth disease, dominant intermediate C, MIM# 608323; MONDO:0012012) PMID:16429158 PMID:24354524
- TAMM41: green, (biallelic; Combined oxidative phosphorylation deficiency-56 (COXPD56), MIM#620139) PMID:35321494 PMID:29253589
- FBXO38: amber, (monoallelic; Neuronopathy, distal hereditary motor, type IID, MIM#615575) PMID:24207122 PMID:31420593
- EEFSEC: green, (biallelic; neurodevelopmental disorder with progressive spasticity and brain abnormalities, MONDO:0976233) PMID:41517874 PMID:39753114
- UNC13A: red, (biallelic; microcephaly, cortical hyperexcitability, and fatal myasthenia; dyskinesia) PMID:19558619 PMID:27648472
- TAFAZZIN: green, (x-linked; Barth syndrome MIM#302060) PMID:26845103
- LMOD1: amber, (biallelic; Megacystis-microcolon-intestinal hypoperistalsis syndrome 3, MIM# 619362) PMID:28292896
- NKAP: green, (x-linked; Intellectual developmental disorder, X-linked syndromic, Hackman-Di Donato type, MIM#	301039) PMID:31587868
- FLVCR1: green, (biallelic; Ataxia, posterior column, with retinitis pigmentosa, MIM#	609033) PMID:21267618 PMID:21070897; (biallelic; Neurodevelopmental disorder, MONDO:0700092; Syndromic disease, MONDO:0002254) PMID:39306721 PMID:34931442
- NARS1: green, (both monoallelic and biallelic; Neurodevelopmental disorder with microcephaly, impaired language, and gait abnormalities (NEDMILG), MIM#619091; Neurodevelopmental disorder with microcephaly, i) PMID:32738225
- AP5Z1: green, (biallelic; Spastic paraplegia 48, autosomal recessive, MIM#	613647) PMID:26085577; (biallelic; AP5Z1-related neuropathy; hereditary spastic paraplegia 48, MONDO:0013342) PMID:27606357 PMID:26085577
- SCN4A: green, (monoallelic; Hyperkalemic Periodic Paralysis; Hypokalemic periodic paralysis, type 2, 613) PMID:8385748 PMID:11591859; (biallelic; Myasthenic syndrome, congenital, 16, 614198) PMID:12766226 PMID:25707578; (both monoallelic and biallelic; Paramyotonia congenita, 168300; Myotonia congenita, atypical, acetazolamide-responsive, 608390) PMID:23801527 PMID:28779239
- MT-TR: green, (mitochondrial; mitochondrial disease (MONDO:0044970), MT-TR-related) PMID:15286228 PMID:17588757
- PGAP1: red, (biallelic; Mental retardation, autosomal recessive 42) PMID:24482476
- MTM1: green, (x-linked; Myotubular myopathy, X-linked, 310400); (x-linked; X-linked myotubular myopathy MONDO:0010683) PMID:30232666 PMID:38982518; (biallelic; X-linked myotubular myopathy MONDO:0010683)
- SORD: green, (biallelic; isolated hereditary neuropathy; Sorbitol dehydrogenase deficiency with peripheral neuropathy (SORDDPN), MIM#618912) PMID:32367058
- ABCC9: green, (biallelic; intellectual disability and myopathy syndrome, MONDO:0859224) PMID:38217872
- PEX7: green, (biallelic; Rhizomelic chondrodysplasia punctata, type 1, MIM# 215100) PMID:11781871 | red, (biallelic; Refsum disease; Phytanic acid storage disease) PMID:20301447 PMID:12325024
- CLCN2: green, (biallelic; leukoencephalopathy with mild cerebellar ataxia and white matter edema, MONDO:0014292) PMID:40199115 PMID:38173802
- FAR1: green, (both monoallelic and biallelic; Cataracts, spastic paraparesis, and speech delay, MIM#619338; Peroxisomal fatty acyl-CoA reductase 1 disorder, MIM#	616154)
- KIF1A: green, (biallelic; Neuropathy, hereditary sensory, type IIC, MIM# 614213) PMID:21820098 PMID:28708278; (both monoallelic and biallelic; Spastic paraplegia 30, autosomal dominant MIM# 610357; Spastic paraplegia 30, autosomal recessive 620607) PMID:26410750 PMID:21487076 | amber, (monoallelic; amyotrophic lateral sclerosis, MONDO:0004976) PMID:39200158 PMID:39125740
- HMBS: green, (monoallelic; Porphyria, acute intermittent MIM#176000) PMID:25389600 PMID:18647325; (monoallelic; Porphyria, acute intermittent MIM#176000; MONDO:0008294) PMID:31205461 PMID:20301372
- DNAJB4: green, (biallelic; Congenital Myopathy 21 with early respiratory failure  (MIM#620326; MONDO:005336)) PMID:36264506; (both monoallelic and biallelic; distal myopathy MONDO:0018949; Myopathy, MONDO:0005336, DNAJB4-related) PMID:36512060 PMID:36264506
- PDXK: green, (biallelic; Axonal polyneuropathy; optic atrophy) PMID:32522499 PMID:31187503
- PMP2: green, (monoallelic; HMSN; Charcot-Marie-Tooth disease, demyelinating, type 1G, MIM#618279) PMID:26257172 PMID:26828946
- BICD2: green, (monoallelic; distal myopathy MONDO:0018949) PMID:27784775 PMID:28635954; (monoallelic; Spinal muscular atrophy, lower extremity-predominant, 2A, autosomal dominant	615290; Spinal muscular atrophy, lower extremity-predominant, 2B, autosomal dominan) PMID:27751653; (monoallelic; Spinal muscular atrophy, lower extremity-predominant, 2A, autosomal dominant, MIM# 615290; MONDO:0014121) PMID:23664116 PMID:23664119 | amber, (both monoallelic and biallelic; Spinal muscular atrophy, lower extremity-predominant, 2A, autosomal dominant, MIM#615290; Spinal muscular atrophy, lower extremity-predominant, 2B, autosomal do) PMID:23664120 PMID:25497877 | red, (monoallelic; Spinal muscular atrophy, lower extremity-predominant, 2A, autosomal dominant, 615290; Spinal muscular atrophy, lower extremity-predominant, 2B, autosomal domina)
- FBRSL1: green, (monoallelic; Camptodactyly, impaired intellectual development, and facial dysmorphism syndrome, MIM# 621722) PMID:32424618 PMID:34805182
- ABHD16A: green, (biallelic; Spastic paraplegia 86, autosomal recessive, MIM# 619735; Intellectual Disability)
- DAG1: green, (biallelic; Muscular dystrophy-dystroglycanopathy (limb-girdle), type C, 9, 613818) PMID:21388311 PMID:25934851; (biallelic; Muscular dystrophy-dystroglycanopathy (congenital with brain and eye anomalies), type A, 9; Muscular dystrophy-dystroglycanopathy (limb-girdle), type C, 9, 6138) PMID:21388311 PMID:25934851 | red, (unknown; Muscular dystrophy-dystroglycanopathy (congenital with brain and eye anomalies), type A, 9 (MIM#616538))
- BET1: amber, (biallelic; Muscular dystrophy, congenital, with rapid progression, MIM# 254100) PMID:34779586
- ADCY6: green, (biallelic; Lethal congenital contracture syndrome 8, OMIM # 616287; MONDO:0014570) PMID:33820833
- PGAM2: green, (biallelic; Glycogen storage disease X, MIM# 261670) PMID:8447317 PMID:34237446
- FKBP10: green, (biallelic; Bruck syndrome 1 MIM#259450)
- EGR2: green, (both monoallelic and biallelic; Charcot-Marie-Tooth disease, type 1D 607678 AD; Dejerine-Sottas disease 145900 AD, AR) PMID:11523566 PMID:31852952
- AFG2A: green, (biallelic; microcephaly-intellectual disability-sensorineural hearing loss-epilepsy-abnormal muscle tone syndrome, MONDO:0014698) PMID:41933351
- CLCN1: green, (both monoallelic and biallelic; Myotonia congenita, dominant, 160800; Hyperkalemic Periodic Paralysis) PMID:1379744 PMID:7981750
- ABHD5: green, (biallelic; Dorfman-Chanarin disease MONDO:0010155) PMID:31883530
- EIF2S3: red, (x-linked; MEHMO syndrome, MIM# 300148) PMID:23063529 PMID:27333055
- KLHL7: green, (biallelic; PERCHING syndrome, MIM# 617055) PMID:27392078 PMID:30142437
- CAMLG: red, (biallelic; Congenital disorder of glycosylation type IIz, OMIM #: 620201) PMID:35262690
- DPM1: green, (unknown)
- POGLUT1: green, (biallelic; Muscular dystrophy, limb-girdle, autosomal recessive 21 (MIM#617232)) PMID:27807076 PMID:29034878 | amber, (biallelic; Muscular dystrophy, MONDO:0020121, POGLUT1-related) PMID:33861953
- SPTSSA: amber, (both monoallelic and biallelic; Spastic paraplegia 90B, autosomal recessive , MIM# 620417; Spastic paraplegia 90A, autosomal dominant, MIM# 620416) PMID:36718090 PMID:40533086
- KAT6B: green, (monoallelic; KAT6B-related multiple congenital anomalies syndrome MONDO:0036042) PMID:22715153
- CASP8: green, (biallelic; Autoimmune lymphoproliferative syndrome, type IIB MIM#607271) PMID:41026346
- APTX: green, (biallelic; Ataxia, early-onset, with oculomotor apraxia and hypoalbuminemia (MIM#208920)) PMID:11586299
- DPAGT1: green, (biallelic; tubular aggregate myopathy MONDO:0008051) PMID:38982518 PMID:38443029; (biallelic; Congenital disorder of glycosylation, type Ij; Myasthenic syndrome, congenital, 13, with tubular aggregates 614750) PMID:26033833 PMID:22786653; (biallelic; Myasthenic syndrome, congenital, 13, with tubular aggregates, 614750; Limb girdle congenital myasthenic) PMID:22742743 PMID:29356258
- RRM2B (ribonucleotide reductase regulatory TP53 inducible subunit M2B): green, (both monoallelic and biallelic; Mitochondrial DNA depletion syndrome 8A (encephalomyopathic type with renal tubulopathy), 612075; Mitochondrial DNA depletion syndrome 8B (MNGIE type), 612075) PMID:32827185 PMID:24741716; (both monoallelic and biallelic; Mitochondrial DNA depletion syndrome 8B (MNGIE type) MIM#612075; Progressive external ophthalmoplegia with mitochondrial DNA deletions, autosomal dominant 5 MIM) PMID:19667227 PMID:23107649
- TUBB4A: green, (monoallelic; Leukodystrophy, hypomyelinating, 6, MIM#	612438) PMID:23582646 PMID:24850488
- LGI4: green, (biallelic; Arthrogryposis multiplex congenita, neurogenic, with myelin defect, MIM#617468) PMID:28318499 PMID:34288120
- IGHMBP2: green, (biallelic; Neuronopathy, distal hereditary motor, type VI, MIM# 604320; Charcot-Marie-Tooth disease, axonal, type 2S, MIM# 616155) PMID:25439726; (biallelic; Neuronopathy, distal hereditary motor, autosomal recessive 1, MIM#	604320) PMID:10521314 PMID:27570397 | red, (biallelic; Neuronopathy, distal hereditary motor, type VI 604320)
- TGFBR2: green, (monoallelic; Loeys-Dietz syndrome 2, MIM# 610168) PMID:28163941
- OPA1: green, (monoallelic; optic atrophy with or without deafness, ophthalmoplegia, myopathy, ataxia, and neuropathy MONDO:0007429) PMID:30165240 PMID:20301426; (both monoallelic and biallelic; Behr syndrome, MONDO:0008858; OPA1-related optic atrophy with or without extraocular features, MONDO:0800181) PMID:38148580 PMID:35534703; (monoallelic; Optic atrophy plus syndrome (MIM#125250)) PMID:16240368 PMID:18065439 | red, (monoallelic; gastrointestinal pseudo-obstruction) PMID:30395865; (biallelic; congenital myopathy MONDO:0019952) PMID:38982518
- CTDP1: green, (biallelic; Congenital cataracts, facial dysmorphism, and neuropathy (MIM#604168)) PMID:20301787
- FGD4: green, (biallelic; Charcot Marie Tooth disease, type 4H, 609311; MONDO:0012250) PMID:17564959 PMID:31152969
- APOA1: green, (monoallelic; Amyloidosis, 3 or more types	105200; Renal failure, Axonal sensory-motor neuropathy, amyloid nephropathy)
- ANXA11: green, (monoallelic; Amytrophic lateral sclerosis 23 MIM#617839) PMID:28469040 PMID:29845112 | amber, (monoallelic; Inclusion body myopathy and brain white matter abnormalities, MIM# 619733) PMID:34048612
- TPM3: green, (both monoallelic and biallelic; Congenital myopathy 4A, autosomal dominant (MIM#255310); Congenital myopathy 4B, autosomal recessive (MIM#609284)) PMID:26418456 PMID:18300303; (biallelic; Congenital myopathy 4B, autosomal recessive, MIM# 609284)
- LAMB2: red, (biallelic; Pierson syndrome, MIM# 609049; congenital myasthenic syndrome (CMS) associated with congenital nephrosis and ocular malformations) PMID:19251977
- HNRNPA2B1: green, (monoallelic; oculopharyngeal muscular dystrophy, MONDO:0008116, OMIM#620460) PMID:23455423 PMID:30279180 | amber, (monoallelic; amyotrophic lateral sclerosis MONDO:0004976) PMID:25299611
- ARHGEF10: amber, (monoallelic; Slowed nerve conduction velocity, MIM# 608236) PMID:14508709 PMID:21719701
- NGF: green, (biallelic; Neuropathy, hereditary sensory and autonomic, type V, MIM# 608654; MONDO:0012092) PMID:14976160 PMID:20978020
- WDR48: red, (biallelic; Spastic paraplegia) PMID:24482476
- SEMA3D: red, (unknown; Hirschsprung disease) PMID:28334784 PMID:25839327
- WDR45B: green, (biallelic; Profound developmental delay, early-onset refractory epilepsy, progressive spastic quadriplegia and contractures, and brain malformations; Neurodevelopmental di) PMID:21937992 PMID:28503735
- XK: green, (x-linked; McLeod syndrome with or without chronic granulomatous disease (MIM#300842)) PMID:11761473
- RPS6KC1: green, (biallelic; Neurodevelopmental disorder with spasticity, thin corpus callosum, and decreased brain white matter, MIM# 621460) PMID:41130203
- RETREG1: green, (biallelic; Neuropathy, hereditary sensory and autonomic, type IIB, 613115; HSAN/SFN) PMID:19838196 PMID:24327336
- POMT1: green, (biallelic; Muscular dystrophy-dystroglycanopathy (limb-girdle), type C, 1, MIM# 609308); (unknown); (biallelic; Muscular dystrophy-dystroglycanopathy (congenital with brain and eye anomalies), type)
- NDC1: green, (biallelic; Neurodevelopmental disorder with achalasia, polyneuropathy, and alacrima, MIM# 621328) PMID:39003500 PMID:19782045
- SH3TC2: green, (both monoallelic and biallelic; Charcot-Marie-Tooth disease, type 4C MIM#601596, Mononeuropathy of the median nerve, mild MIM#613353) PMID:19744956 PMID:20220177
- PRG4: green, (biallelic; Camptodactyly-arthropathy-coxa vara-pericarditis syndrome, MIM# 208250) PMID:10545950 PMID:29397575
- CASQ1: green, (monoallelic; Myopathy, vacuolar, with CASQ1 aggregates 616231) PMID:30258016; (monoallelic; Myopathy, vacuolar, with CASQ1 aggregates MIM#616231) PMID:30258016 | amber, (monoallelic; tubular aggregate myopathy MONDO:0008051) PMID:38982518 | red, (monoallelic; Myopathy, vacuolar, with CASQ1 aggregates, MIM# 616231)
- SPTAN1: green, (both monoallelic and biallelic; Spastic Paraplegia MONDO:0019064, SPTAN1-related; Autosomal dominant spastic paraplegia-91, with or without cerebellar ataxia (SPG91), MIM#620538) PMID:34526651; (monoallelic; distal myopathy MONDO:0018949) PMID:40023774; (monoallelic; Neuronopathy, distal hereditary motor, 11, autosomal dominant, MIM# 620528) PMID:33578420 PMID:31332438
- FLNA: green, (x-linked; Intestinal pseudoobstruction, neuronal, MIM# 300048; Congenital short bowel syndrome, MIM# 300048) PMID:17357080 PMID:23037936; (x-linked; FLNA-related disorders; Otopalatodigital syndrome, type I 311300) PMID:26804200 PMID:30561107
- SGO1: amber, (biallelic; Chronic atrial and intestinal dysrhythmia, MIM# 616201) PMID:25282101
- MARS1: amber, (biallelic; Spastic paraplegia 70, autosomal recessive, MIM# 620323) PMID:24482476 PMID:34585293 | red, (monoallelic; Charcot-Marie-Tooth disease, axonal, type 2U, MIM# 616280) PMID:23729695 PMID:24354524
- HEXA: green, (biallelic; Usually infantile-onset, developmental delay and cognitive decline, visual loss ( cherry red spot ), motor>sensory neuronopathy, hypometric saccades, adult-onse) PMID:17015493 PMID:18642377; (biallelic; GM2-gangliosidosis, several forms or Tay-Sachs disease MIM#272800) PMID:31995250 PMID:31076878
- GYS1: green, (biallelic; Glycogen storage disease 0, muscle 611556) PMID:17928598 PMID:19699667
- KCNJ5: red, (monoallelic; Andersen-Tawil Syndrome; periodic muscle paralysis) PMID:24574546
- ASAH1: green, (biallelic; Spinal muscular atrophy with progressive myoclonic epilepsy (MIM#159950)) PMID:27026573 PMID:22703880 | amber, (biallelic; Farber lipogranulomatosis, MIM#	228000) PMID:31022067 | red, (biallelic; Spinal muscular atrophy with progressive myoclonic epilepsy, 159950)
- AFG2B: green, (biallelic; neurodevelopmental disorder with hearing loss and spasticity, MONDO:0859206) PMID:41375745 PMID:41375745
- ACTC1 (actin alpha cardiac muscle 1): green, (monoallelic; MONDO:0019942 ACTC1 related distal arthrogrypsis)
- CHMP2B: green, (monoallelic; Frontotemporal dementia and/or amyotrophic lateral sclerosis 7 (MIM#600795, MONDO:0010936)) PMID:20301378 PMID:16041373
- ADAMTS10: green, (biallelic; Weill-Marchesani syndrome 1, recessive, MIM#277600) PMID:18567016
- DNAJB6: green, (unknown); (monoallelic; Muscular dystrophy, limb-girdle, type 1E, 603511) PMID:26847086 PMID:26338452
- RPH3A: red, (biallelic; Presynaptic congenital myasthenic syndrome with altered synaptic vesicle homeostasis) PMID:29441694
- VPS33B: green, (biallelic; Arthrogryposis, renal dysfunction, and cholestasis 1 (MIM#208085)) PMID:31240160 PMID:31777725
- MYO9B (myosin IXB): amber, (biallelic; Charcot-Marie-Tooth disease type 2 (MONDO:0018993), MYO9B-related) PMID:40382695
- MACF1: amber, (biallelic; Congenital myasthenic syndrome, MONDO:0018940, MACF1-related) PMID:37721175 PMID:30842214
- MMS19: red, (biallelic; Neurodegenerative disease, MONDO:0005559, MMS19-related) PMID:38411040
- TOR1A: green, (biallelic; Arthrogryposis multiplex congenita, MIM#618947)
- KDM5C: green, (x-linked; Intellectual developmental disorder, X-linked syndromic, Claes-Jensen type MIM# 300534; MONDO:0010355) PMID:15586325 PMID:32279304
- ADAMTS15: green, (biallelic; Arthrogryposis, distal, type 12, MIM# 620545)
- PIGB: green, (biallelic; Developmental and epileptic encephalopathy 80 MONDO:0032822) PMID:31256876
- IRF2BPL: amber, (monoallelic; Neurodevelopmental disorder with regression, abnormal movements, loss of speech, and seizures	618088) PMID:30166628
- GALC: green, (biallelic; Krabbe disease MIM#245200) PMID:9272171 PMID:11971051 | amber, (biallelic; Krabbe Disease MIM#245200) PMID:20301416 PMID:21070211
- PSAT1: green, (biallelic; Neu-Laxova syndrome 2, MIM#	616038) PMID:38278647
- SCO2: green, (biallelic; autosomal recessive axonal charcot-marie-tooth disease due to copper metabolism defect MONDO:0033850) PMID:29351582 PMID:31844624; (biallelic; cardioencephalomyopathy, fatal infantile, due to cytochrome c oxidase deficiency 1 MONDO:0011451) PMID:23719228
- TMEM63C: green, (biallelic; Spastic paraplegia 87, autosomal recessive, MIM# 619966)
- POPDC1: green, (biallelic; Muscular dystrophy, limb-girdle, autosomal recessive 25 616812)
- PRX: green, (biallelic; Charcot-Marie-Tooth disease type 4 MONDO:0018995) PMID:11133365 PMID:11157804
- CHRNA1: green, (biallelic; Multiple pterygium syndrome, lethal type, MIM# 253290); (both monoallelic and biallelic; Myasthenic syndrome, congenital, 1B, fast-channel, 608930; Myasthenic syndrome, congenital, 1A, slow-channel, 601462) PMID:26910802 PMID:10195214; (biallelic; myasthenic syndrome, congenital, 1B, fast-channel MONDO:0012156) PMID:36634413 | amber, (both monoallelic and biallelic; Congenital myopathy MONDO:0019952) PMID:36634413 PMID:38982518
- MICU1: green, (biallelic; Myopathy with extrapyramidal signs, MIM# 615673) PMID:24336167 PMID:29721912
- SELENON: green, (biallelic; Congenital myopathy 3 with rigid spine, MIM# 602771) PMID:30642275; (biallelic; Muscular dystrophy, rigid spine, 1 (MIM#602771)) PMID:11528383
- MT-TG: green, (mitochondrial; Mitochondrial disease (MONDO:0044970), MT-TG-related) PMID:8079988 PMID:9199564
- SARS2: red, (biallelic; Progressive spastic paraplegia) PMID:27279129
- PLA2G6: green, (biallelic; PLA2G6-associated neurodegeneration	MONDO:0017998) PMID:40753802 PMID:40263418; (biallelic; Infantile neuroaxonal dystrophy 1 (MIM#256600); Neurodegeneration with brain iron accumulation 2B (MIM#610217)) PMID:29859652
- RBM10: red, (x-linked; TARP syndrome, MIM# 311900)
- MAPT (microtubule associated protein tau): green, (monoallelic; amyotrophic lateral sclerosis, MONDO:0004976) PMID:40100285 PMID:37730935
- PNKP: green, (biallelic; Charcot-Marie-Tooth disease, axonal, type 2B2 (MIM#605589); Ataxia-oculomotor apraxia 4 (MIM#616267)) PMID:30039206 PMID:27066567
- LRP4 (LDL receptor related protein 4): green, (biallelic; Myasthenic syndrome, congenital, 17, 616304) PMID:24234652 PMID:26052878
- GLT8D1: amber, (monoallelic; Amyotrophic lateral sclerosis) PMID:30811981
- PREPL: green, (biallelic; congenital myasthenic syndrome with pre- and postsynaptic features and growth hormone deficiency; ?Myasthenic syndrome, congenital, 22, 616224) PMID:39078710 PMID:34693706
- IBA57: green, (biallelic; Spastic paraplegia 74, autosomal recessive MIM#616451) PMID:25609768 PMID:30258207; (biallelic; hereditary spastic paraplegia 74, MONDO:0014644) PMID:39227420 PMID:25609768
- AP1S2: red, (x-linked; Pettigrew syndrome, MIM# 304340) PMID:30714330
- RCC1: green, (biallelic; Infection-induced acute-onset axonal neuropathy, MIM# 621333) PMID:40683276
